Disease: PSPH deficiency
Species: Mus musculus
Database: Alliance of Genome Resources disease annotations
Description: A serine deficiency that has material basis in deficiency of phosphoserine phosphatase impeding the synthesis of L-serine.
Identifier: DOID:0050724
Synonyms: DEFICIENCY OF PHOSPHOSERINE PHOSPHATASE; phosphoserine phosphatase deficiency; PSPHD; PSPH-RELATED CONDITION
Parent terms: is a serine deficiency; is a Growth Disorders; is a Psychomotor Disorders
Evidence codes: IEA electronic annotation

Associated genes (1):
- Psph (phosphoserine phosphatase): implicated via orthology, IEA based on PSPH (Hsa)
